# Egr1 (early growth response 1)

Organism: Mus musculus
Source: TransmiR v3, literature

Repressed microRNAs (1):
- mmu-mir-182: Retinal tissue, ChIP, Luciferase reporter assay; PMID 37530910
